Organism: Homo sapiens
Source: Harmonizome dataset PFOCR Pathway Figure Associations 2024
Set type: pathway
Association: protein-pathway associations extracted from figures in published literature
Measurement: association by literature curation

Genes (17):
- CAP2 (cyclase associated actin cytoskeleton regulatory protein 2)
- CS (citrate synthase)
- DLD (dihydrolipoamide dehydrogenase)
- DLST (dihydrolipoamide S-succinyltransferase)
- FH (fumarate hydratase)
- HLA-DQB1 (major histocompatibility complex, class II, DQ beta 1)
- HLA-DRA (major histocompatibility complex, class II, DR alpha)
- IDH2 (isocitrate dehydrogenase (NADP(+)) 2)
- IDH3G (isocitrate dehydrogenase (NAD(+)) 3 non-catalytic subunit gamma)
- MDH2 (malate dehydrogenase 2)
- ME2 (malic enzyme 2)
- ME3 (malic enzyme 3)
- OGDH (oxoglutarate dehydrogenase)
- SDHC (succinate dehydrogenase complex subunit C)
- SDHD (succinate dehydrogenase complex subunit D)
- SUCLG2 (succinate-CoA ligase GDP-forming subunit beta)
- TRAF3 (TNF receptor associated factor 3)

Gene set: PMC10140937__F4
Mitochondrial DNA Supplementation of Oocytes Has Downstream Effects on the Transcriptional Profiles of Sus scrofa Adult Tissues with High mtDNA Copy Number (Pathway Figure Optical Character Recognition, )
Study: PMC10140937
Link: https://pfocr.wikipathways.org/figures/PMC10140937__F4.html
